# Cerebral Cavernous Malformations 3

Organism: Homo sapiens
Source: Enrichr library DisGeNET
Set type: genes associated with a disease
Resource: https://www.disgenet.org

Genes (12):
AHSA1, AIMP2, CASP3, CCM2, CRK, GRAP2, KRIT1, MAPK1, MAPK14, PDCD10, POLDIP2, RNF19A
